CKM complex
Sus scrofa, Gene Ontology annotations

Cyclin-dependent kinase complex which reversibly associates with the Mediator complex. In Saccharomyces cerevisiae it consists of SSN2, SSN3, SSN8 and SRB8.

Identifier: GO:1990508
Synonyms: CDK8 kinase module; SRB8-SRB11 complex; SRB8/9/10/11 complex
Parent terms: is a nuclear cyclin-dependent protein kinase holoenzyme complex
Aspect: cellular component
Evidence codes: IBA biological aspect of ancestor; IEA electronic annotation

Genes annotated directly (4):
- MED13 (mediator complex subunit 13): part of, IEA
- CDK8 (cyclin dependent kinase 8): part of, IBA; IEA
- MED12 (mediator complex subunit 12): part of, IEA
- CDK19 (cyclin dependent kinase 19): part of, IBA
